hypoxia-inducible factor-proline dioxygenase activity
Canis lupus familiaris, Gene Ontology annotations

Catalysis of the reaction: 2-oxoglutarate + L-prolyl-[hypoxia-inducible factor alpha subunit] + O2 = CO2 + succinate + trans-4-hydroxy-L-prolyl-[hypoxia-inducible factor alpha subunit].

Identifier: GO:0160082
Synonyms: HIF prolyl hydroxylase
Parent terms: is a peptidyl-proline 4-dioxygenase activity
Aspect: molecular function
Evidence codes: IEA electronic annotation

Genes annotated directly: enables, IEA (4):
EGLN3, EGLN1, EGLN2, P4HTM
